Organism: Macaca mulatta
Source: Gene Ontology annotations
Aspect: biological process
Evidence codes: IEA electronic annotation; ISS sequence or structural similarity

Genes annotated directly (2):
- CTSH (cathepsin H): involved in, IEA; ISS
- SOX9 (SRY-box transcription factor 9): involved in, IEA; ISS

Genes annotated directly: involved in, IEA (16):
- EGF (epidermal growth factor)
- ZFP36L2 (ZFP36 ring finger protein like 2)
- MAPK1 (mitogen-activated protein kinase 1)
- HTR2B (5-hydroxytryptamine receptor 2B)
- ZFP36L1 (ZFP36 ring finger protein like 1)
- DUSP6 (dual specificity phosphatase 6)
- DUSP9 (dual specificity phosphatase 9)
- FGF10 (fibroblast growth factor 10)
- FGF23 (fibroblast growth factor 23)
- MYC (MYC proto-oncogene, bHLH transcription factor)
- MAP2K2 (mitogen-activated protein kinase kinase 2)
- WNK4 (WNK lysine deficient protein kinase 4)
- ITGAV (integrin subunit alpha V)
- KARS1 (lysyl-tRNA synthetase 1)
- EDN1 (endothelin 1)
- DUSP7 (dual specificity phosphatase 7)

GO term: ERK1 and ERK2 cascade
A MAPK cascade containing at least the ERK1 or ERK2 MAP kinases. It starts with the activation of a MAP3K, and the consecutive activation of a MPK2K and of ERK1 or ERK2. The cascade can also contain an additional tier: the upstream MAP4K. The kinases in each tier phosphorylate and activate the kinase in the downstream tier. The ERK1/ERK2 cascade is activated by mitogens, growth factors, G protein-coupled receptors, and results in cellular responses such as cell proliferation, cell differentiation and development.
Identifier: GO:0070371
Synonyms: ERK1 and ERK2 signaling pathway; ERK1 and ERK2 signalling pathway; ERK1/2 cascade; extracellular signal-regulated kinase 1/2 (ERK1/2) cascade; extracellular signal-regulated kinase 1/2 cascade
Parent terms: is a MAPK cascade
